positive regulation of extracellular exosome assembly (GO:1903553)
Homo sapiens, miEAA, GO Annotations indirect mature

microRNAs (77):
hsa-miR-4753-5p, hsa-miR-4493, hsa-miR-5681a, hsa-miR-629-5p, hsa-miR-3942-5p, hsa-miR-9-5p, hsa-miR-4756-3p, hsa-miR-23b-3p, hsa-miR-4717-5p, hsa-miR-4703-5p, hsa-miR-3119, hsa-miR-6732-3p, hsa-miR-5582-5p, hsa-miR-31-5p, hsa-miR-5197-3p, hsa-miR-944, hsa-miR-26a-5p, hsa-miR-6876-5p, hsa-miR-3714, hsa-miR-10b-5p, hsa-miR-548an, hsa-miR-766-5p, hsa-miR-587, hsa-miR-8073, hsa-miR-1-3p,
hsa-miR-760, hsa-miR-18a-5p, hsa-miR-15a-5p, hsa-miR-4756-5p, hsa-miR-4778-3p, hsa-miR-494-3p, hsa-miR-155-5p, hsa-miR-6740-3p, hsa-miR-548as-3p, hsa-miR-3202, hsa-miR-6730-5p, hsa-miR-6839-3p, hsa-miR-4739, hsa-miR-500b-3p, hsa-miR-149-5p, hsa-miR-4252, hsa-miR-375-3p, hsa-miR-488-3p, hsa-miR-6831-3p, hsa-miR-216b-3p, hsa-miR-4476, hsa-miR-7106-5p, hsa-miR-16-5p, hsa-miR-548z, hsa-miR-4733-3p,
hsa-miR-4480, hsa-miR-143-3p, hsa-miR-30a-5p, hsa-miR-885-5p, hsa-miR-4507, hsa-miR-6868-5p, hsa-miR-548ac, hsa-miR-4691-3p, hsa-miR-7974, hsa-miR-103a-3p, hsa-miR-548d-3p, hsa-miR-511-3p, hsa-miR-302a-3p, hsa-miR-4668-5p, hsa-miR-1321, hsa-miR-3940-5p, hsa-miR-124-3p, hsa-miR-7515, hsa-miR-548bb-3p, hsa-miR-1264, hsa-miR-873-5p, hsa-miR-23a-3p, hsa-miR-449b-3p, hsa-miR-92a-3p, hsa-miR-652-5p,
hsa-miR-221-5p, hsa-miR-548h-3p
